nephrogenic syndrome of inappropriate antidiuresis
Homo sapiens, GenCC gene-disease validity submissions

Identifier: MONDO:0010356

Genes (1):
- AVPR2 (arginine vasopressin receptor 2): moderate (x-linked, Ambry Genetics); strong (x-linked, Labcorp Genetics (formerly Invitae)) PMID:15872203 PMID:16843086; supportive (x-linked, Orphanet) PMID:17229917; strong (x-linked, PanelApp Australia) PMID:9127330 PMID:15872203; 2 more
